Organism: Homo sapiens
Source: DGIdb

Targets (9):
- BCL2 (BCL2 apoptosis regulator): NCI
- BCL2L11 (BCL2 like 11): CIViC
- EGFR (epidermal growth factor receptor): CIViC
- ERRFI1 (ERBB receptor feedback inhibitor 1): CIViC
- GRP (gastrin releasing peptide): NCI
- HRAS (HRas proto-oncogene, GTPase): CIViC
- KRAS (KRas proto-oncogene, GTPase): CIViC
- KRT10 (keratin 10): NCI
- PTEN (phosphatase and tensin homolog): CIViC

Compound: EPIDERMAL GROWTH FACTOR RECEPTOR TYROSINE KINASE INHIBITOR
